# presumptive rhombomere 5

Organism: Danio rerio
Source: Alliance of Genome Resources curated wild-type expression
Aspect: zebrafish anatomy

Embryonic structure, part of the neural keel, that gives rise to rhombomere 5.

Genes expressed here (34):
- meis1b (Meis homeobox 1 b): (Segmentation:1-4 somites, RNA in situ) PMID:11684652; (Segmentation:5-9 somites, RNA in situ) PMID:11684652
- egr2b (early growth response 2b): (Segmentation:5-9 somites, RNA in situ) PMID:15525664; (Segmentation:5-9 somites, RNA in situ) PMID:24380799; 109 more
- hoxa3a (homeobox A3a): (Segmentation:5-9 somites, RNA in situ) PMID:15054858
- cers2a (ceramide synthase 2a): (Segmentation:5-9 somites, RNA in situ) PMID:23203913
- mafba (MAF bZIP transcription factor Ba): (Gastrula:Bud, RNA in situ) PMID:40228713; (Gastrula:Bud, RNA in situ) PMID:9425134; 12 more
- dtnba (dystrobrevin, beta a): (Segmentation:5-9 somites, RNA in situ) PMID:18042440
- hoxb2a (homeobox B2a): (Segmentation:1-4 somites, RNA in situ) PMID:9425135
- slc16a2 (solute carrier family 16 member 2): (Segmentation:5-9 somites, RNA in situ) PMID:24877564
- egr2a (early growth response 2a): (Segmentation:1-4 somites, RNA in situ) PMID:12175499; (Segmentation:5-9 somites, RNA in situ) PMID:12175499
- notum1a (notum, palmitoleoyl-protein carboxylesterase a): (Segmentation:5-9 somites, RNA in situ) PMID:22669824
- irx7 (iroquois homeobox 7): (Segmentation:5-9 somites, RNA in situ) PMID:15175248; (Segmentation:1-4 somites, RNA in situ) PMID:15175248
- cyp26c1 (cytochrome P450 family 26 subfamily C member 1): (Segmentation:5-9 somites, RNA in situ) PMID:15979416; (Segmentation:5-9 somites, RNA in situ) PMID:17164423; 1 more
- pou3f1 (POU class 3 homeobox 1): (Segmentation:5-9 somites, RNA in situ) PMID:8674416
- otpb (orthopedia homeobox b): (Segmentation:1-4 somites, RNA in situ) PMID:17074092
- klhl25 (kelch like family member 25): (Segmentation:5-9 somites, RNA in situ) PMID:23843192
- prox2 (prospero homeobox 2): (Segmentation:5-9 somites, RNA in situ) PMID:19035352
- meis2a (Meis homeobox 2a): (Segmentation:1-4 somites, RNA in situ) PMID:11684652; (Segmentation:5-9 somites, RNA in situ) PMID:11684652
- spry4 (sprouty homolog 4 (Drosophila)): (Segmentation:5-9 somites, RNA in situ) PMID:21177344; (Segmentation:1-4 somites, RNA in situ) PMID:21177344; 1 more
- ackr3b (atypical chemokine receptor 3b): (Segmentation:5-9 somites, RNA in situ) PMID:23382464
- irx3b (iroquois homeobox 3b): (Segmentation:5-9 somites, RNA in situ) PMID:16217788
- myo15aa (myosin XVAa): (Segmentation:5-9 somites, RNA in situ) PMID:18078791
- hoxb1a (homeobox B1a): (Gastrula:Bud, RNA in situ) PMID:9425135; (Segmentation:1-4 somites, RNA in situ) PMID:9425135
- hes1 (hes family bHLH transcription factor 1): (Segmentation:5-9 somites, RNA in situ) PMID:40228713; (Segmentation:1-4 somites, RNA in situ) PMID:40228713
- spry2 (sprouty RTK signaling antagonist 2): (Segmentation:5-9 somites, RNA in situ) PMID:29496480
- meis3 (myeloid ecotropic viral integration site 3): (Segmentation:1-4 somites, RNA in situ) PMID:11684652
- sema3d (sema domain, immunoglobulin domain (Ig), short basic domain, secreted, (semaphorin) 3D): (Segmentation:5-9 somites, RNA in situ) PMID:16860789; (Segmentation:5-9 somites, RNA in situ) PMID:9915572
- spry1 (sprouty homolog 1, antagonist of FGF signaling (Drosophila)): (Segmentation:1-4 somites, RNA in situ) PMID:21177344
- hnf1ba (HNF1 homeobox Ba): (Segmentation:1-4 somites, RNA in situ) PMID:15175248; (Gastrula:Bud, RNA in situ) PMID:18945197; 1 more
- hoxb3a (homeobox B3a): (Segmentation:1-4 somites, RNA in situ) PMID:15175248; (Segmentation:1-4 somites, RNA in situ) PMID:9425135; 2 more
- nr2f2 (nuclear receptor subfamily 2, group F, member 2): (Segmentation:5-9 somites, RNA in situ) PMID:22836912
- nr2f5 (nuclear receptor subfamily 2, group F, member 5): (Segmentation:1-4 somites, RNA in situ) PMID:22836912; (Segmentation:5-9 somites, RNA in situ) PMID:22836912
- rarab (retinoic acid receptor, alpha b): (Segmentation:5-9 somites, RNA in situ) PMID:17195188; (Segmentation:5-9 somites, RNA in situ) PMID:23990796
- hoxb1b (homeobox B1b): (Segmentation:1-4 somites, RNA in situ) PMID:11493564
- epha4a (eph receptor A4a): (Segmentation:1-4 somites, RNA in situ) PMID:8575301

Identifier: ZFA:0001211
Parent terms: is a anatomical entity; is a embryonic structure; part of hindbrain neural keel
